Gene set: hsf2
Species: Homo sapiens
Database: Harmonizome dataset GeneRIF Biological Term Annotations
Description: heat shock transcription factor 2. The protein encoded by this gene belongs to the HSF family of transcription factors that bind specifically to the heat-shock promoter element and activate transcription. Heat shock transcription factors activate heat-shock response genes under conditions of heat or other stresses. Alternatively spliced transcript variants encoding different isoforms have been found for this gene. [provided by RefSeq, Jul 2011] (NCBI Entrez Gene Database, 3298)
Set type: biological term
Association: gene-biological term associations from literature-supported statements describing functions of genes
Measurement: association by literature curation

Genes (16):
CRHR2 CUL3 FOS HIF1A HSF1 HSF2 HSF4 HSP90AA1 HSPA1A HSPB1 PCGF6 PPP2R1A PRC1 TNFSF11 UBE2I ZFAND2A
